GO term: U6atac snRNA binding
Species: Gallus gallus
Database: Gene Ontology annotations
Description: Binding to a U6atac small nuclear RNA (U6atac snRNA).
Identifier: GO:0030624
Parent terms: is a snRNA binding
Aspect: molecular function
Evidence codes: IEA electronic annotation

Genes annotated directly (1):
- SART3 (squamous cell carcinoma antigen recognized by T-cells 3): enables, IEA
